Organism: Homo sapiens
Source: Harmonizome dataset GO Cellular Component Annotations 2015
Set type: cellular component

Genes (4):
- SDHD (succinate dehydrogenase complex subunit D)
- SDHA (succinate dehydrogenase complex flavoprotein subunit A)
- SDHB (succinate dehydrogenase complex iron sulfur subunit B)
- SDHC (succinate dehydrogenase complex subunit C)

Set: fumarate reductase complex
A membrane-bound flavoenzyme complex consisting of four subunits, A, B, C, and D. A and B comprise the membrane-extrinsic catalytic domain and C (InterPro:IPR003510; InterPro:IPR004224) and D (InterPro:IPR003418) link the catalytic centers to the electron-transport chain. This family consists of the 13 kDa hydrophobic subunit D. This component may be required to anchor the catalytic components of the fumarate reductase complex to the cytoplasmic membrane. Fumarate reductase couples the reduction of fumarate to succinate to the oxidation of quinol to quinone, in a reaction opposite to that catalyzed by the related complex II of the respiratory chain (succinate dehydrogenase-(ubiquinone)). (Gene Ontology, GO_0045283)
Link: http://amigo.geneontology.org/amigo/term/GO:0045283
